Organism: Homo sapiens
Source: Enrichr library Rare Diseases AutoRIF Gene Lists
Set type: genes associated with a disease
Resource: https://amp.pharm.mssm.edu/geneshot/

Genes (141):
C6, ABO, MAF, TCIRG1, TNFSF11, CD14, NATP, ITGA4, ENDOU, AGT, SP2, LAT, GAL, ICAM4, CGA, MARS1, RAP1B, GCA, SETBP1, FLI1, RHOA, VPS45, SARAF, CLCN7, ITGA2B,
HLA-A, TRPM2, MPL, TTPA, PTPN6, FES, MTHFR, COIL, LTA, KEL, LGALS1, BCR, FERMT3, TES, PECAM1, VASP, GAN, SMS, TF, CD63, PLAU, PTS, IDE, MAL, TBXA2R,
TLR2, BRCA1, CD38, C5, MTOR, TPO, GAA, EGF, DUSP2, ACTN1, TYR, PDK1, RAP1A, SRC, REN, NAGLU, PRKACG, CXCR2, PF4, ITGB3, ARC, PTH, EFS, TNFRSF11A, CIC,
CTTN, CD9, STAR, POMC, SCT, MALL, BAD, PTK2, VPS33B, P2RY12, CXCL12, HBD, STIM1, CA2, CD34, THRA, PIP, F9, PTPN11, MMRN1, THBS1, GPI, PTGS1, RUNX1, CD36,
CTH, CAD, HP, AFM, CSF3R, VWF, CD40, GP1BA, MAG, COMT, C9, PRKCA, INSC, TG, CAP1, ADA, CLU, CTSK, SYK, APOE, F5, GATA1, CRP, AGA, MARCO,
C2, F11, RHOD, PIK3C2B, CD47, HRC, AVP, RASGRP2, LGALS8, NBEAL2, SRI, ICAM2, HPD, EPCAM, MYH9, GFI1B

Set: Glanzmann thrombasthenia
